Organism: Homo sapiens
Source: GTRD 20.06 (part 5 of 8)
Method: at least one ChIP-seq meta-cluster of the factor in the promoter, -1000 to +100 bp from the transcription start site

Bound genes, continued:
TLX3, ENSG00000253893, ENSG00000235303, LRP11-AS1, LRIG3-DT, MYOD1, SLC9A1, NUDT16, TTYH3, MLYCD, ENSG00000277705, RN7SL149P, MRPL40, LENG1, AL137802.1, SMG1, NADK, NSG2, HSPA12A, AADACP1, KIF26B, OR5G1P, RNU1-100P, GSTZ1, SETX,
GAPDHP57, PLPP5, ZNF182, GRM7-AS3, ENSG00000246889, GTPBP3, RPS29P14, KLHL29, GORASP2, ENSG00000254894, ENSG00000256171, RNU6-586P, CCDC106, RASA1, ENSG00000278408, SLC6A8, MRPL57, AC233266.2, GNA15, AC006115.1, ANAPC13, EPHB1, MIR9-3HG, AC019211.1, UIMC1,
YPEL4, CACNG2, AL365255.1, RBL2, CD83P1, ENSG00000260624, IRF2BP2, MYG1, PDE3B, DCDC2C, PIWIL4-AS1, UBA7, SQLE-DT, LBHD2, TNS2-AS1, TMEM14B, AC090844.2, CANT1, ENSG00000257246, AASDHPPT, ENSG00000281269, ENSG00000226747, LOC389602, IGLCOR22-2, PRPH,
ENSG00000130703, ENSG00000255966, EDN1, ZNF528, ENSG00000266802, SMARCC2, TAGLN3, LRRC17, ACAP2, RNF186, TMEM63B, SLC39A13-AS1, ENSG00000238137, LRRC72, SMAD1, EZR-AS1, ENSG00000259370, NSD2, AC084781.1, PSG11, TIGD2, ZNF653, IGSF8, ENSG00000229666, RIF1,
NDUFB8, AC115618.2, ENSG00000250778, ENPP7P4, RNU7-6P, BTF3L4, TSEN54, P2RX1, CFAP58, PRR19, AL356489.1, KRT18P25, AC015722.2, PRORSD1P, DNAJC27, TRAF5, EGLN2, RNU6-1161P, LOC124903233, NPM2, LINC02029, TRPC2, ATP1B1, MEGF6, AP005137.2,
ZBTB44, STRBP, ALDH3A2, ENSG00000280113, ENSG00000231905, ENSG00000214857, ZFAND3-DT, PECAM1, LCMT1-AS1, ENSG00000231292, CYP2U1-AS1, ENSG00000233129, LINC00857, TP53INP2, HS3ST4, AL121985.1, ENSG00000265693, RNU6-1257P, ZNF148, ENSG00000271727, ENSG00000265179, ENSG00000283663, ANKRD18B, TRAJ39, PPM1L,
NOVA2, CCDC144A, FDPS, MYNN, MARK2P10, WDR47, AKR1C1, ENSG00000228453, TOR1B, TAB1, ESCO1, SLC6A11, FBLL1, GTPBP6, MIR583HG, SLC25A25, ENSG00000282996, ABLIM1, LRRC47, TFDP1, SPDYA, AL049597.2, ENSG00000259137, TMEM14B-DT, ZNF442,
ENSG00000253377, SHFL, MIR4460, MRTO4, FBXO28, NGFR, LINC02541, AC245052.1, CELSR1, LOC105372480, CFAP144, ENSG00000261130, EPS8L1, MAX-AS1, NEIL3, IP6K1, CYSLTR2, FXYD3, LNCMB1, RNU6-545P, MGAT1, SPOCK3, UGDH-AS1, FAABTP, AC013248.1,
MIR5689HG, EPC2, TMIGD2, OSCAR, QARS1, PIGK, ENSG00000213443, AC093334.1, ABITRAM, SIX4, ENSG00000204055, MAGI2-AS3, FANCD2OS, MIR5707, ENSG00000264488, ENSG00000229431, MORF4L1, ENSG00000180581, OSBPL11, ANTKMT, WFDC3, IFT81, ZC2HC1A, AC245519.1, LINC02101,
MRPS33, NOP53, RO60, TRNP1, HIF1A, AF131215.2, PML, GTF3C2, TBX15, CREB3L4, SWI5, NPHP3-ACAD11, CNOT12, CCM2, ISCA1, ENSG00000232675, TAX1BP1-AS1, RN7SL654P, MAP7-AS1, FBN3, ENSG00000238061, ERO1A, ARL6IP6, AC108134.2, HNRNPM,
UCHL5, NLE1, SNRPF, PMS2, PHF19, MIR924HG, C3orf86P, HIP1, CIMAP3, GABPA, TLN1, RNF150, R3HDM1, PDE1C, ATP8B1-AS1, RPS8, CERS4, CDR2, MATK, LIME1, ZNF230-DT, ENSG00000270802, RPL37P6, VARS1, SAE1,
ADGRG6, ENSG00000229048, NFX1, AL352977.2, IGKV1D-17, AFF3, H1-9P, SLC12A8, SYSRN, ENSG00000255141, NUDT21, PRR13, RNU6-968P, RN7SL123P, TRIM36, ALYREF, PRSS22, R3HDM4, CAPZA2, SEC14L1, SEZ6L, GABBR2, ZMAT2, PARP4, APAF1,
ENSG00000228799, ENSG00000250347, STK4-DT, MIXL1, VPS13A-AS1, NOB1, ENSG00000234784, ENSG00000253395, ELAC1, ZNF451, TMX2, KIFAP3, SHBG, SIRT1, ENSG00000279584, AP003059.2, RNA5SP92, PDXP-DT, ROBO1, AP002433.1, BDP1, ZNF22, HR, JTB-DT, ITSN2,
SGK3, SMG1P1, ADAMTS13, RPS11, MIR548O2, SIRPD, LOC100128079, NOP9, TTC38, RNU6-833P, CFAP418, LRRC7, ENSG00000267174, OSGEP, C11orf16, RPS17P13, ENSG00000228806, ENSG00000279204, ENSG00000233766, ZNF277-AS1, LINC01500, ENSG00000171714, ENSG00000261147, SNORA74C-1, CD58,
ZNF8, ENSG00000248564, RNF212, MRPL44, ENSG00000213177, RNF217, ENSG00000271047, C19orf25, CPZ, ENSG00000228158, AC100830.3, RFX7, HHLA1, ZNF397, ENSG00000227563, LYPD8, CCDC85A, ESYT2, THBD, LPIN1, SPTSSA, ENSG00000264289, NAT10, AC092652.2, IFI27,
COP1, MMP25, MDM2, ENSG00000265815, ENSG00000233529, RPP40, OR2AG1, RAB4A-AS1, MAST1, SNORD27, UVSSA, RFTN2, KPNB1, GIHCG, AC005379.1, RPS23P10, LOC105372988, ADGRE5, ENO1P3, DEGS2, MORC2-AS1, PCA3, ENSG00000239881, CSNK1G2, NUPR2,
FAM149A, CLCF1, WTIP, SMIM20, AL035701.1, IZUMO1, CIMIP6, MST1R, NPPC, SLC7A7, MYZAP, WRN, ACSBG1, SERINC5, SERTAD1, OSBPL8, MIR4458HG, PROX2, AC103691.2, MARCHF6, FBRSL1, ENSG00000249210, ENSG00000225710, H2AC11, TNFRSF21,
RN7SL814P, LRRC4, CDK15, MYH11, ENSG00000256346, AASS, CLDN6, SRSF11, THYN1, EIF4A1P6, APBA3, NEIL2, TXNDC15, HSD17B10, CIB4, ENSG00000256745, PDE1B, ZFAND2A-DT, SLC44A3, SLC5A5, TCAIM, AL136295.6, TMEM59L, C18orf32, ENSG00000243038,
GPR161, TMED2, NDUFAF3, SLC38A2-AS1, RNU6-1043P, RHOF, MUS81, CLSPN, ENSG00000220734, PPP6R3, KCTD21, PTPRB, KCTD21-AS1, DMBT1, ENSG00000230852, STAT4, EEFSEC, AL390866.1, LINC-PINT, PHACTR2-AS1, AC006111.1, AC079790.1, GCNT2, GAS1RR, DBN1,
RPS12P28, MTRF1LP1, GNG8, SLC30A9, HSPBAP1P1, GPC1, AC009522.1, AL583803.1, FER1L4, NUCB2, FBXO48, RNU6-818P, ENSG00000272154, SMIM26, HOXC11, SACK1D, AL360219.1, ENSG00000283440, RPL35A, ATF7-NPFF, MIR3159, RYK, ASB13, HEPHL1, DCPH1,
MADD, AC011498.1, NXT1, RAPGEF4, L3MBTL4, ATP5MC1, RN7SL824P, AL354919.2, COPS8-DT, ENSG00000257137, RPS19, LRRC37A5P, AL391069.3, ENSG00000231808, ENSG00000228848, DLX4, TRBV13, CHD9NB, SIRAL1, KIAA0232, MARCHF6-DT, AC005912.2, HYOU1, FCHO2, NR4A2,
Z93930.2, MIR4710, YBX3, ITK, ZNF254, NUDT13, CCDC121, AQP7, PVALB, EPS15, MEFV, AC022113.1, GAS2L1, SNORD14B, PYGO1, CTSB, RNU6-728P, LRP6, LOC124900310, RIPOR3, ENPP7P10, MYCL-AS1, STXBP2, B3GALNT2, IL7R,
LINC02633, USP31, PSMC2, DBP, E2F5, MED28, RNU6-1177P, MIS12, STAT4-AS1, PRSS8, AC008115.3, GLIPR1, RNF185, LINC03007, MIR548Z, L2HGDH, MT-TF, CFAP91, CD79A, AC015726.1, BLVRBP1, HACL2, SCN7A, AHCY, AHCYP5,
ZDHHC6, BCAR1, DHODH, LINC02219, MIR4307HG, ARPIN-AP3S2, LOC101929566, FBXO6, PLAAT4, YES1, ENSG00000224614, ENSG00000256566, AL161668.1, RN7SL341P, RNU1-38P, JAG1, ARPIN, ENSG00000252438, MAP2K2, ENSG00000258690, ATP6V0B, ENSG00000151327, LINC00484, SAT1-DT, ENSG00000233255,
AP001619.1, SNAPIN, ENSG00000202344, CCDC54, FAF2, PLBD1-AS1, DNPH1, RPL5P17, GPRC5D-AS1, AC073896.4, CD36, ENSG00000261437, TACC1, ZNF56P, WASHC4, LCN15, ENSG00000266913, AC135457.1, ENSG00000232354, RNU6-398P, AC006058.3, MIR4774, LOC101928008, ENSG00000269303, ENSG00000226965,
TMEM147-AS1, RN7SL800P, ENSG00000259577, ZBTB39, AC127496.5, FAF2P1, AK4, GPR37, NCAPG2, ADCK5, SELENOT, CANX, TLE6, CPM, GPR153, TLK1, NRSN2-AS1, ENPP2, TNFRSF10B-AS1, RNF138, PCDHGA1, ENSG00000232465, CYP4A43P, PALS1, LINC01537,
SNORD42B, NUDCD3, ENSG00000245768, SNX19, ENSG00000256953, RDH10-AS1, AC013468.1, CADM4, MTX2, XYLT1, AC007405.3, TEPSIN, ENSG00000237522, LAMB1, RPS12, RHOU, OGFRL1, NUP58, ATMIN, AC100778.3, PGLS-DT, IPMK, ENSG00000274468, RPP38, CLPB,
CLK4, ENSG00000227195, DOCK7, ITPRIP, SEMA3F, ARHGAP45, RNF31, ATAD3C, SLC39A9, L1CAM-AS1, STAP2, MIR933, AP2A1, COQ4, ZNRF1, TENT5C, TRIM35, NPPB, LOC107986777, RPSAP33, FTL, LOC105371129, CA12, BMS1, TMEM267,
PHKG1P1, ADAM22, SNORA74D, PLA1A, ENSG00000220585, HMG20A, ENSG00000260521, AC093799.1, TDRKH, LINC00207, ENSG00000179277, ENSG00000237158, STK32C, FERMT2, MSMO1, LOC100271832, ENSG00000262681, PPP1R11, AC113346.1, PWP1, ENSG00000267144, FMR1, CKS2, DNAAF5, TGFBI,
CUL2, AC016999.1, C14orf93, GCHFR, MARCHF10, RN7SL761P, AC008403.3, RNU6-881P, HARS1, RLIG1, DIP2B, ENSG00000228076, MIR26A2, TRIM48, TMEM274P, KPLCE, XPA, PLAA, SPR, RMDN3, ENSG00000263212, ENSG00000237863, ENSG00000259164, LRAT, RPN1,
PRDM11, ENSG00000244649, RAB11FIP4, MIR4489, NUB1, FLT1, C1orf159, NHEJ1, BRME1, PRDM10, AC067930.1, AC124798.1, CLPTM1L, ENSG00000259703, AC073046.1, ARHGAP29, RNU6-1, RPL14P3, MSH5-SAPCD1, ENSG00000274170, SNORA24, TUBB8P2, PARP11-AS1, AC118758.3, ENSG00000258790,
FARSA-AS1, IL21R, M1AP, ENSG00000245910, RN7SKP116, ENSG00000257221, TMX2-CTNND1, NTNG2, ARHGEF38, ZNHIT6, MCTP1, INSR, ACTL7A, EEF1A1P23, NCS1, ATAD5, FOSL1, SCOC, APOBEC3F, ENSG00000267905, MTSS2, ENSG00000256861, MIR7854, RNU6-1204P, MIR1206,
SOX11, DOC2A, SCAND3-AS1, H2AC7, AC073641.1, KLC2, VSTM2A, ZNF781, ENSG00000229917, ENSG00000272980, ENSG00000246283, LINC02944, TFE3, KLHL7, KAZN, MDN1, GART, SLC26A2, ALOX5AP, ENSG00000205464, BAG1, SLC25A20, STX17, TIMM17B, PACS1,
AC069079.1, CCDC33, MYCN, STAU2-AS1, ENSG00000228502, ENSG00000258467, RNU6-554P, SACK1B, ACOX3, KLHL27, CFAP221, ATMINP1, TPRN, OR7E14P, ENSG00000230535, ARHGEF25, FOXP4, CHTF8, ENSG00000255541, HMOX2, SND1, WEE2-AS1, TMEM192, ACIN1, ENSG00000241350,
BYSL, AC025423.1, ENSG00000259265, CDC27, SH2B1, ENSG00000262560, REEP6, ZNF487, MAPRE3, HSP90B1, NBPF26, RN7SL282P, ENSG00000259356, STT3A-AS1, ENSG00000235159, ENSG00000250644, LINC02691, SRP54, SLC22A31, MIR6855, PSAP, PCNX3, GNB1L, AC005837.4, AC027682.2,
ENSG00000230124, CASP8, MEF2C, PRDM5, ENSG00000228146, ANKHD1-DT, ENSG00000227711, ENSG00000227586, HTR1A, CYGB, TMSB10, ENSG00000264187, CCDC92B, FN3KRP, DCDC2B, MIR4421, GASK1B, AC091705.1, RASSF3-AS1, AKR1C4, PGAP3, ENSG00000270983, TTLL11-IT1, ENSG00000271071, TLN2-AS2,
SLC29A2, RAB8A, FOLR1, MIR4663, TGM4, PXDN, MIR4783, RNU6-945P, C1QBP, MTND6P16, MTUS1, VPS50, FAM32A, SLC37A3, MTERF1, RN7SL387P, SLC35D1, CCDC77, AC021016.3, ENSG00000258957, AC012363.1, METAP1, MRPS15, OR6D1P, ENSG00000283149,
LIMD1, ARHGEF10, PFDN1P2, HJURP, CRYL1, C5orf22, ENSG00000281501, MRPS18A, ENSG00000259115, SLC35F5, RN7SL210P, POLM, ENSG00000258570, H2BC8, OXNAD1, PTRHD1, ZNF586, ZNF566-AS1, RN7SL40P, POLK, ZNF608, WDSUB1, JPT2, SAP130, PXN,
EPPK1, ERCC4, TMEM260, EDRF1-DT, HIGD1AP8, PACSIN1, AKAIN1, PPIP5K2, CHURC1-FNTB, LINC00589, POLR1G, PRPF39, ENSG00000279781, FUT2, ENSG00000271609, RFXANK, GAPVD1, ESRP1, GSTP1, LINC01255, IRAG2, IRX5, AP001453.1, ENSG00000251680, ENSG00000255122,
C14orf119, ENSG00000261102, RNH1, ENSG00000253320, ENSG00000280062, AC018861.2, WNK3, EXOSC8, EYS, SLC35F4, SYTL3, NIPA2, LINC02739, SUMF2, METTL9, USP35, KRT1, ECI2-DT, AHI1-DT, MAP1S, ARHGAP27, HSDL2, MIR760, KCTD16, STX18-AS1,
LOC124903255, SERPINI1, RNF223, PLPP4, ENSG00000277715, KANSL3, SH3YL1, MAP3K20-AS1, S1PR1, OTULIN-DT, DICER1, EPM2A, PRSS3, MACC1, GNG12-AS1, MNT, NKD1, ENSG00000260762, NORAD, ZNF136, PHLDB2, CR559946.2, HDAC4-AS1, HLA-C, ZNF480,
PRSS12, ENSG00000258989, ZKSCAN8, CHGB, ZMIZ1, UNC93B1, RNF157-AS1, RYR3, RBM6, C12orf75, RPL35P6, NPNT, NUP42, ENSG00000213344, UQCC1, RAB34, ALDH3B1, NF1P5, UQCC4, AL353708.1, GMEB2, LINC01399, RNF213, COX7C, SH3BGRL2,
LYSET, PLEKHM1, FHOD3, DLGAP1, ESR2, LINC00261, TMEM170B, HCG9, LINC01350, OVAAL, CHLSN, ENSG00000231770, UTP15, PLCB2, TBX3-AS1, ABHD11, TSC1, GATAD2B, CD9, STK11IP, CDCA7P2, ENSG00000264093, FSD1L, GAS5, C1orf141,
ENSG00000260735, PPT2, RNU6-529P, LOC100421122, RNU6-478P, COXFA4P3, MB, ARHGEF37, INTS1, ENSG00000233547, SNCB, ITGA5, FOXP4-AS1, BEST1, AC004771.4, SNORA40C, GET4, DPYD-AS1, TRIO, ARHGAP19, ENSG00000279196, H4C1, C1QTNF3-AMACR, AL121928.1, LOC105376034,
AC020765.2, ARL8A, PLEKHG3, ACO2, H2BC27P, RLBP1, CCR10, BICRAL, PPP1R8, AL160411.1, WDR83OS, RGS9BP, ENSG00000272869, SNORA16A, RNA5SP385, ENSG00000275646, CMC2, ENSG00000227245, CLDND1, ENSG00000223813, CPSF6, UBE3A, NOL4L, MLEC, OGFR-AS1,
COG6, ENSG00000253929, ZNF12, CYP2E1, RASGRP3, SLC35D4, LOC124901075, ARL13B, AC016722.1, STX12, ENSG00000283208, GPS2, ENSG00000242001, INIP, POLD1, MNAT1, AC138207.4, ENSG00000246250, MMP16, ALG11, METAP1D, PASK, BMAL2, C7orf25, DHX38,
ENSG00000260430, TAMM41, RPS24, LINC03021, ENSG00000273062, RN7SL116P, MMEL1, MIR31, UPK3A, ZNF574, ILF3-DT, LINGO3, SMC1A, PARP1, DCAF12, RNU6-1179P, NFIA, TICAM1, SH2D3C, MIR4490, APOB, ENSG00000235926, SLN, RNU6-1238P, USP42,
ENSG00000258440, LOC100996437, STAG3L5P, BDNF, CAPRIN1, ENSG00000237580, CUTA, AL353771.1, RPL31P50, SSBP3P5, ENSG00000280215, DYNLRB2, SRXN1, LINC02547, DPH3, GLB1L, MED18, SLC9A4, DCUN1D5, POLR1E, IPO4, ZFY, UNKL, ATG9B, IER5L,
ENSG00000226521, ABHD10, ENSG00000226954, LOC124902477, ENSG00000225170, BACC1, MIR4252, LOC105378073, MEF2A, SRSF5, ENSG00000230992, PSMA5, GKN2, PHB1P14, YIPF2, ENSG00000266036, PRKAR2B, NPW, ANKRD20A11P, ENSG00000263620, DMRT1, ENSG00000255400, RAD50, EXOSC9, HNRNPC,
HNRNPH3, ENSG00000282278, PRDM1, CEP112, ENSG00000223691, SEC63, TXNRD1, RPS21P5, RDH5, ENSG00000224671, POGLUT3, CC2D2B, LINC00513, ENSG00000255900, CDK6-AS1, SLC38A10, GTF2A1L, AL354726.1, RNA5SP494, CD81-AS1, OLFML2B, RNASEH1, ENSG00000214455, ENSG00000258384, KIAA0586,
AC015813.1, POLR2L, MYOCD, ENSG00000257114, RNA5SP331, EID1, CA7, KCNMA1-AS2, WDR55, IFT38, NUBP1, AC140118.1, CEP192P1, LOC100418965, B4GALT5, FOSL2-AS1, LOC124900192, MRPS10P2, STIMATE-MUSTN1, TRAJ12, SERAC1, SNRPA, INPPL1, PPP2R1B, SLC25A40,
KIAA0319, RN7SKP288, DNAJC21, ENSG00000205433, ENSG00000267750, AC008906.1, TMPRSS7, THADA, MT-TE, ZBTB37, ENSG00000278480, GUSBP11, TESK2, LINC00426, URGCP-MRPS24, RASA4, SAFB2, BAIAP2, TTTY16, AL138831.1, ENSG00000254190, EXTL3-AS1, RPS6P17, PPP2R5C, AKAP17A,
CRADD-AS1, ATR, DNAAF4, TEX41, ZNF530, MRPL49, AC009950.1, OR5T1, RRP36, LOC102724929, UGDH, LINC02273, AC087885.1, ENSG00000254333, AC131934.1, AC044839.2, SYNPO, ZNF367, RHOQ-AS1, RN7SL170P, TFB1M, SHISA5, ENSG00000255045, ENSG00000266441, SDHAP3,
PDZRN3, NKRF, TMEM208, SAP30BP, ENSG00000229948, AC016027.1, ENSG00000255104, SGTA, TMEM26-AS1, TPM2, PES1, GPSM3, RNU6-851P, PLXND1, ORC3, RLF, KRTAP5-14P, RNU6-1003P, LINC00901, RARG, NAA38, HTR5BP, MYCNUT, ESYT1, CNN2,
ENSG00000270804, LOC124900398, NDUFA8P1, SOWAHC, ENSG00000233491, ENSG00000224078, RNU4-29P, LOC375196, MINDY3, PPT1, SEMA4D, CADM2, RALGAPA1, ENSG00000226220, NINJ1, FREY1, ENSG00000276019, AC012358.1, SPECC1, PPP3CB, REEP1, TIGD1, RNU6-636P, MTCP1, BIRC2,
RNU6-411P, VDR, RPL22L1, VKORC1, PET117, ATP6V0D1-DT, ENSG00000221514, LRRC2-AS1, ZNF394, TAX1BP3, BSN, NEFM, ROPN1, MCF2L2, PLEKHH1, MLXIPL, GPHA2, PGM3, RNU6-391P, CRK, CENPV, RN7SL222P, AC005544.1, LRRFIP1, TGM1,
SRA1, CLEC4G, RPL5P28, PKN1, PRPF31, PANK2, XYLT2, EHD2, MFAP1, SRCAP, HDGF, PHC3, ENSG00000281039, COMMD6, RNF20, ERF, CELF4, BAD, ENSG00000282988, KAZALD1, ENSG00000233509, TRBV27, AC099567.1, RSPH1-DT, EPS15L1,
LOC105377253, ENSG00000256943, VSNL1, UBE2C, TNFSF4, ENSG00000230084, ID3, OGDHL, NEFHP1, ENSG00000244541, THRB, KCNJ2-AS1, CDK10, CFAP300, TTC31, RNA5SP295, ENSG00000217027, C21orf91, KCNN1, ENSG00000259929, FBXO33, SARAF, TEX52, ZNF70, ANKRD9,
TXNDC11, MPZ, LIN28A, ENSG00000248807, SH3BGR, PHYHIPL, AC023825.2, LINC00850, MAPT-IT1, ENSG00000259132, TLR10, ENSG00000251583, MRPL54, IARS2, EDN3, IRF9, LINC01783, UPRT, CCDC191, ERG, CKAP5, PDE3A, MIR4536-1, NRG1, TBKBP1,
NIF3L1, ENSG00000242948, ENSG00000183688, VKORC1L1, MLXIP, MYO10, AC018635.2, CCNA1, OR51R1P, AL691515.2, HHAT, MIR3680-1, TP73, RPS6P21, SDR42E1, NOL10, ENSG00000281273, ENSG00000233871, ENSG00000231584, RUVBL1-AS1, SLC2A7, NDST1, MCM10, INO80, ZNF732,
SLC41A3, ENSG00000230310, ENSG00000270859, ADAT3, MYO1C, ISCA2, BNC1, TMEM205, FZD10, GUCY1B2, TEDC2-AS1, NTMT2, AC110011.1, LOC100421023, LOC105371956, ENSG00000237301, ENSG00000226148, KLK1, ENSG00000230603, RNU6-784P, ENSG00000224505, ENSG00000280023, SH3GL1, MOB3B, CUL7,
ENSG00000279672, DIAPH3-AS1, MBP, SNHG15, APBB2, AC012668.2, FTO, MYBL2, GRHL2, ENSG00000257327, LINC00466, ENSG00000248846, SNORD21, EPAS1, EVI5L, ENSG00000229539, TYK2, DRAM1-AS1, LOC105369728, POU6F1, NFKBIA, ENSG00000233820, ARHGEF2, AGBL5, ENSG00000258876,
POLR2J4, RPS3AP26, AL590560.2, MLH1, KCNH2, RAB3C, STX16-NPEPL1, RNF180, KHDRBS2, MRPS30-DT, VPS26C, MAGOH, LOC100421674, RALYL, OR4F13P, KCNIP4, USP22, ATG4C, STAT5B, RPL34P6, CCDC28A-AS1, SRP68, ARHGAP11B-DT, NPIPB2, FMNL1-AS1,
C12orf56, TNXB, NSRP1P1, AKAP13, ENSG00000270702, MIR7843, NEK10, ENSG00000283233, TMEM245, DRD1, ENSG00000268744, KPNA6, RNU4-63P, ODC1, SUGT1-DT, SHOC2, C11orf52, MOSPD1, ENSG00000271113, THOC3, ENSG00000215156, NDUFB2, RPRD1A, PLOD1, LOC124900339,
SYTL2, ARF5, ENSG00000272693, LOC105375753, BTBD1, ENSG00000246263, DLL4, CACNA1S, KHDRBS3, MECOM, ENSG00000249743, MYH8, POLD4, AL031275.1, LINC02912, RN7SL784P, SHROOM1, CST7, LHCGR, ENSG00000279489, CFAP107, DNAJA3, HSD11B1L, AL139099.4, TMA16,
ZNF286B, RANBP17, PTGR1, NECTIN1, SFRP1, TRMT2A, ENSG00000267395, GOLGA4, VWA1, KPNA5, HNRNPA3, ENSG00000268279, MT-TL1, KIF1B, SLAIN1, PHKA1, MAD2L1, SHLD2, NDUFB11, EXOC7, GMDS-DT, ENSG00000282413, RNU6-925P, FCRL1, RF02164,
KLK7, RAC1, KCNQ4, CFAP263, ZNF681, NMD3, FBXO21, RBM23, ENSG00000279656, SGSH, SEC61G-DT, POLR2I, FANCE, NARF-AS2, PMM1, ZMYND10, FNDC9, ZNF492, PLA2R1, AL360268.1, HTATIP2, LINC01602, ENSG00000259239, CCDC85C, NR4A1,
TMEM230, LRP8, AC092611.3, ZNF549, ENSG00000244259, OPALIN, CCDC184, METTL16, CCDC190, PGBD5, DGCR6L, TEX19, ENSG00000256164, ZNF573, RPL34P24, ENSG00000254034, MIR375, DRD5, RPL32, AC018653.3, CD81, THNSL1, FAM86JP, LOC107985020, REEP5,
ENSG00000273015, GNAT2, ENSG00000152926, FBXO10, TRA2A, ABCA7, IFFO2, ENSG00000230415, C1GALT1, MACROH2A1, LACTB2-AS1, DAB2, TXNDC5, AC093677.2, ENSG00000231793, CFAP54, GSTM5, CRPPA-AS1, SYNE4, AL160291.1, FRG1HP, MPPE1, SZRD1, CNOT4, CDS2,
ELFN2, FAM187A, NIT2, ENSG00000255054, ADA2, DNMT3B, ERAL1, LOC124907890, ENSG00000267268, AC131956.2, USP38, PLCB3, AC005962.1, SPRTN, AL691432.2, ZFYVE26, LOC124904048, GSK3B-DT, ESR1, LINC02112, TTC29, EXOSC3, CMC4, VIM, LINC01432,
ENSG00000274272, DIAPH3, TUBB6, ENSG00000185168, RPL13A, GON7, WHAMM, TUBB2B, AC021242.3, MYMK, AKAP1, ENSG00000270500, HMMR, KBTBD6-DT, ENSG00000225521, ENSG00000253173, AC026461.3, TBX3, SSBP3, SDK2, LGALS1, ABHD12, LAPTM4A, SLC25A22, ENSG00000272383,
GABRP, CHILL1, LRRC34, TTC39C, TINCR, LINC01229, ENSG00000277986, B3GNT4, ZSCAN16, CEACAM8, DDX39B-AS1, ACSL1, SMPD4, SNORD1B, GALNT4, LOC124901858, PLIN3, ENSG00000249679, ENSG00000241690, NR2C1, RN7SKP66, AC087664.1, TCTN1, ZDHHC23, FIBCD1,
AC026770.1, R3HDM2, TRAJ29, TTC23, VWC2L, GRTP1-AS1, RNF41, LOC105375851, MSC, BFSP2, PDXDC1, PPAN, AC091564.2, GAP43, AC137834.2, CALY, LINC01812, PSMB1, HEATR5A-DT, RNU1-103P, C2orf15, MIR4470, RNU6-693P, DDX56, BCCIP,
FGF1, ENSG00000225842, LINC02287, TRIL, NPAS2, LRRC4C, RPIA, ENSG00000276229, SH3BP1, DAP3, SUSD1, ENSG00000253817, RAB26, NOL7, TMEM139, PPRC1, DYRK1A, RNU4-1, SLC19A2, RNU6-692P, PRDX3, FTCDNL1, GZF1, PPA1, CTPS1,
TSPAN15, ENSG00000272931, TTC12-DT, RN7SKP190, B4GALT6, DYNC1I2, NKIRAS1, CDK2AP2, HBD, AL358115.1, CRIPT, GMNC, ZNF280D, POLDIP2, LOC105374328, ENSG00000233410, SLC6A20, PLRG1, MPZL2, ADPGK, ENSG00000140650, LYSMD2, ENSG00000200895, WDR12, CYSTM1,
ATF5, IL6ST, ENSG00000219758, CD209, INPP5A, LPAR5, AC023908.1, CCT3, TRAF3, ENSG00000229338, RN7SKP128, ENSG00000273933, GGH, ADGRL1, ENSG00000283010, LUZP4P1, MYSM1, STMP1, AL645939.4, RHBG, CENPS-CORT, PGM5P3-AS1, HPX, HSPB3, RPL19P7,
BTNL9, PDCD7, IL17RB, DDX11L5, DUSP22, RBL1, CCNE1, HOXA10-HOXA9, FAAH2, ENSG00000240050, DNAAF10, RNU7-93P, RN7SL34P, ENSG00000277583, AC010327.5, FO393419.2, FBXW7, DDN-AS1, VGF, HSPE1P27, HES2, ENSG00000273155, MT-TS2, CCNC, SIDT2,
POLR3B, THOC7, PCDH17, CDC20, AC026780.1, DOCK1, SNX10-AS1, ZFP62, ENSG00000253695, REX1BD, FCGR2A, ENSG00000218980, VPS11, LOC389199, LINC00867, YTHDC2, NOS1AP, NEDD8-MDP1, CD180, USP24, GPHN, ENSG00000242337, RORB, ADAM17, ENSG00000100101,
PNKP, AC079949.1, IRX1, HEATR1, LOC100422548, AL035420.3, SART3, ENSG00000270269, RAN, ENSG00000260455, LOC105372295, RNU4-52P, COL4A6, OAT, BIN1, NPC2, ENSG00000250705, APRT, CATSPERG, RYR3-DT, CNOT1, SUPT5H, SRPX2, RHEBL1, MESD,
SMOC1, ENSG00000267303, AC103996.3, DNAI4, SVIL-AS1, ZC3H13, PITX1, CAPN10, DDX18P3, RPL21P67, IGLV4-3, ENSG00000269514, SPTBN1, TRPV3, ARV1, SLC35E3, COPG1, SEPTIN7P9, NAXE, KCTD1, ZNF518A, NUP85, CAMKK1, KCNMB4, AL049812.2,
TGIF1, ENSG00000256209, ENSG00000230122, RPS15AP30, NT5C3A, DEPDC5, TMEM120A, DOCK6, TBL1XR1, BPTF, PKD1L1-AS1, FEN1, C6orf52, RIC3, ENSG00000264914, NDUFA11, YEATS4, SPOCD1, USP30, EGR2, DESI2, TM9SF4, RAD23B, HMGB2, SDC2,
ERRFI1, CLDN9, GATAD2A, PRR16, ENSG00000225905, STRIP1, CIR1P2, AC093620.1, JCHAIN, FOXC1, BX255925.1, CHKB-DT, USP28, DIPK2A, P3H2, ENSG00000267693, DEPDC4, GHDC, ELMO1-AS1, ST18, ENSG00000232618, YWHAZ, ENSG00000204652, SNORD32A, XRCC6,
KCNAB2, ENSG00000234775, GOT1, LOC105370103, SCGB1D4, UBA6, DMPK, ASCC2, OVOL3, AL162430.2, MTND4LP14, WBP4, GALR1, SH2D4B, GLE1, FAM20B, TEDC1, AC078980.1, NEAT1, ZBTB7C, ENSG00000175170, GCNT1, FXN, ICA1, MKRN2,
LOC124905134, ZNF823, MIR181B2, ZNF384, SRP72P2, LOC100421336, FXYD2, USP45, MTHFD1L, AC068724.1, AC103858.2, GALNT5, FPGT-TNNI3K, EME2, SNHG17, AP1S3, OSBPL9, ENSG00000253172, RTTN, LIG1, RAB2B, MVK, CLYBL, AC116348.3, XPOT,
ENSG00000270313, UBE3C, LOC101927468, GALNT16, RBPMS, CLK2, ENSG00000253072, CTTN, CATSPER2, NRG1-IT3, ATP13A3, MIR23B, SMIM2-AS1, HSPA1B, ZNF527, RN7SL801P, ENSG00000226161, CLIP4, SLC38A6, ENSG00000260213, ENSG00000124224, AC006296.1, AL117336.1, ENSG00000280893, KCTD11,
ENSG00000236121, GPCPD1, ENSG00000273674, RPL23AP92, AC092332.1, TBC1D5, FLT3, DCAF8, DDX23, TATDN1, LURAP1L, CBFA2T2, AC087235.2, TRIDDENT, KLRG1, CNGB1, PI4K2A, ENDOU, ACBD5, ENSG00000249079, TRIM55, DSCR4, PBOV1, ENSG00000254884, ECPAS,
PSMC5, RN7SL600P, ENSG00000258552, CCBE1, AC007655.1, ENSG00000234624, H2AC16, ENSG00000280247, CEACAM1, RN7SKP167, ENSG00000280122, CDRT8, SPICE1, TP53INP1, COTL1, PLAG1, EFL1, LRRC41, RPL13AP27, FN3K, ENSG00000249427, ENSG00000280571, DLEC1, FAM171A1, SLC44A1,
RIPOR2, HSP90AB1, CCDC6, AC004908.3, TTLL1, ENSG00000248227, ENSG00000230783, LCE6A, ZNF138, SLC35F2, GAL3ST4, HLX-AS1, SLAMF7, HSPA1L, RPL22, MIR8062, KXD1, RN7SL455P, AL390774.2, FER1L6-AS2, CMTM3, PPM1E, LMNTD2-AS1, KCNMA1, LOC101928782,
SPINDOC, APOL5, AC006159.1, PCSK1, ENSG00000225531, CGN, SWT1, AC016556.1, TTL, SDCBP2-AS1, ALOXE3, ENSG00000232493, CHCHD5, RIMS2, USP37, PDCD2P1, SENP1, KRT15, CYP19A1, AQP6, ENSG00000174495, TSPAN14, WDFY3-AS1, AC006116.9, HOXA4,
MUCL1, MGST3, ENSG00000233010, SGCB, ENSG00000267110, OR6C1, FRG1-DT, LFNG, HK1, BISPR, BBS10, ROBO4, TMEM94, APCDD1L, RPL37P18, RRP15, C1orf87, UBP1, MIR186, LOC124904795, MARK4, OPLAH, AC009065.6, PEX5L, DDX54,
EPCAM, PPP2R3C, HMG20B, CDC37, LMTK3, ENSG00000280444, RPGRIP1, MYO7B, KARS1, ORMDL3, ERGIC1, VPS16, AC116025.2, NUP93-DT, LY6E, RN7SL591P, ENSG00000270689, PNPLA2, SLC43A1, PYROXD2, AC124319.2, AQP1, PLXNB1, MIR7156, RAD1,
ZNF684, RPL31P4, BANF1, MRPS18C, TIMM13, FLNB, GCLC, MAP3K12, RNU6-1340P, AC074044.1, EIF4E2, ZBTB35, PTPRE, DLX2-DT, LOC105370791, SCUBE1, CHN1, TSPYL5, RNU2-59P, AC138393.3, VAV1, DCBLD2, RDM1, TMEM40, CD96,
ZNF691, TSPAN12, CIRBP, TNS4, SCARB1, ENSG00000257403, ENSG00000249071, DDX24, ELAPOR2, CYB561, UNG, METTL1, MCF2L2P1, HOXA-AS3, ENSG00000266304, TYRO3, ENSG00000248577, AC002056.2, LOC105370532, ENSG00000280453, FBXO8, A2ML1, CPNE1, ARHGEF4, ANXA2,
DDI2, IRF1, MYL1, JCAD, PPP6R2, ENSG00000275559, SPSB3, ENSG00000283224, MRPS31, AL023581.2, AC125494.2, MTLN, SLC39A11, EAF1, TEAD2, MAP3K6, RBM26, ENSG00000240338, ENSG00000282827, RNA5SP496, MT1F, TRIM59-IFT80, ADAM33, LOC107984851, SPHKAP,
LAMTOR3, NEK7, PCAT7, AC136443.3, ENSG00000235525, CTSD, RNU6-724P, SLC30A10, RNU4-61P, DPH7, REV1, ATP5F1C, CDR2-DT, ENSG00000229567, BRAT1, BRCC3, ENSG00000170919, ABI2, TOB2, LINC01260, CYRIB, ENSG00000260352, ENSG00000197182, FAHD2B, WDR31,
PLCE1, RMDN2, ENSG00000228173, ENSG00000223897, WDR93, ZNF559-ZNF177, FBXO9, AC091564.5, BCAS4, CACNG6, CSNK1D, AC007907.1, MIR7155, ENSG00000272523, ENSG00000249774, LINC00216, IGLV1-51, EHBP1-AS1, FANCL, DIAPH1-AS1, GTF2A1, GUK1, AC005383.1, ENSG00000249898, DNAAF8,
ZFP14, CIBAR2, IL6ST-DT, ISM2, ENSG00000224358, NFAT5, SGK2, DNAH7, LOC124904769, KIF12, RTEL1, FAM237B, ENSG00000256774, CDH20, TG, RNU6-293P, ENSG00000283064, NUP35, LINC01644, DNAJC18, ENSG00000232912, GUF1, EFR3A, PSMA3, SAXO6,
RPS5P5, PDCL, ZNF774, CHCHD1, JMJD1C, IL34, CCNG2, DNAJC25-GNG10, MATCAP2, SPTLC2, LUC7L, RN7SKP49, ZFHX2, ENSG00000213976, ZNF469, TIMMDC1, DCDC1, LRRC45, C8orf33, PBX1-AS1, USPL1, ENSG00000279992, ABHD14A, PSME3, COL5A3,
HINFP, PARD3, USP21, ENSG00000234279, IGFBP6, RAP2CP1, ENSG00000234281, MOGAT3, DNAJB4, ETFRF1, ADCY7, DAB1, TRIM13, DCST1-AS1, ENSG00000231471, RPL39P28, ENSG00000250576, TDRD3, ENSG00000272969, TRPC4AP, FMO1, NEU1, SETD5, LINC03140, SCAF8,
VPS9D1, LRCH4, SMIM29-AS1, MIR4726, CZIB, SKA2, ENSG00000273784, LINC01844, KLF10, Z83851.1, TPBG, LMNTD2, PROSER1, RNU1-16P, OR5M10, TMPOP2, AC025031.4, ZNF552, ENSG00000259544, HPD, AKAP3, AP000842.1, ENSG00000237308, REEP2, CDKN1C,
DEPDC7, LOC124902479, AC026782.2, BCL2L1, ENSG00000279956, GPATCH11, WASH3P, SOX13, LIMK1, TTLL4, TCIRG1, SLC28A3, CELA3A, RNU6-620P, RNF207, PLCE1-AS1, HRCT1, CBX3, ITGB5, ENSG00000247735, CDKL2, ENSG00000271397, ENSG00000248785, SLC9B1P2, ZNF398,
ENSG00000253535, LINC01231, ENSG00000283485, RN7SL351P, TGFBR1, AC068196.1, RNU6-625P, TRAJ42, ENSG00000224415, CAMSAP2, ENSA, SNORD63B, C8G, ENSG00000240524, DMAP1, ENSG00000248422, FAM86B3P, ENSG00000226863, AC005330.1, TENT5C-DT, HCFC2, ANKH, OR7E85BP, ZSCAN26, AL357033.3,
PPWD1, ENSG00000237956, PTBP1, HYOU1-AS1, MYLK2, SYCE1L, CCT8, TTI1, AC135050.5, PBK, ZFPL1, AC007953.1, SSH2, CBLL1-AS1, AC007001.1, PCYT2, ENSG00000230155, PCNX4-DT, AL603756.1, PNISR, DUT, EIF4E3, CIRBP-AS1, RPS3AP54, IKZF2

Factor: SNAI2 (snail family transcriptional repressor 2)
